# Increased Heart Rate (MP:0002626)

Organism: Mus musculus
Source: Enrichr library KOMP2 Mouse Phenotypes 2022
Set type: genes associated with a phenotype
Resource: https://www.mousephenotype.org/

Genes (30):
Arsj, Bzw2, Cav1, Dipk1c, Fam161a, Fbxo38, Fhod1, Fsd2, Gnb2, Gtpbp10, Hnrnpm, Hunk, Izumo2, Kin, Klhl29, Kmt2a, Leprotl1, Mtg1, Mthfd2, Pitx3, Prdm8, Prkab1, Rrad, Secisbp2l, Slc22a15,
Sorbs2, Sorl1, Sun1, Synrg, Wdfy1
